Organism: Mus musculus
Source: ChIP-Atlas target genes
Method: ChIP-seq peaks within 1 kb of the transcription start site, averaged over public experiments; at most 1,000 genes are listed

Genes ranked by mean peak score (31):
Oasl1, Asmt, Foxf1, Sgpl1, Prdm6, Lhx5, Hoxd11, Pax2, Hoxc11, Hoxd3, Tfap2a, Nfix, Pax9, Sox21, Pax7, Irx3, Dmrt3, Cbx4, Fev, Zfhx3, Cbx8, Eomes, Tbx3, Lhx2, Hoxc9,
Pitx2, Gfra2, Irx2, Cdx2, Hoxa5, Stk39

Factor: Nono (non-POU-domain-containing, octamer binding protein)
